Organism: Mus musculus
Source: TargetScan Mouse
Method: predicted from conserved seed matches in 3' UTRs; 8mer sites are usually the strongest, then 7mer-m8 and 7mer-A1

Predicted targets whose best site is 7mer-1a (151):
Fat3 Cdr2l Foxa1 Ank2 Ppl Wdr20 Paip1 Lysmd3 Ece1 Zfp704 Tm9sf3 Tbc1d15 Usp15 Fbxl22 Nek7 Nectin3 Anln Fam114a1 Prrx1 Arrdc3 Bambi Dyrk2 Ccnd2 Pcnx1 Cebpa
Capza1 Rufy2 Lamtor3 Matr3 Cobll1 Arhgap5 Serpinc1 Stt3b Apc Chmp3 Zcchc17 Gabpb2 Slc10a7 Hs3st3b1 Camk4 Cyp7b1 Slc35f1 Ankrd50 Psd3 Sox1 Clic4 Ube2v2 Apaf1 Susd6 Srek1
E4f1 Srp54a Ubxn7 Cdon F13a1 Strn3 Cdc6 Sin3a Slc5a3 Ptbp2 Nck2 Nampt Slmap Gabrb3 Mfap3l Dnaaf9 Smarcad1 Pwwp2a Slc7a2 Slc9a7 Sh3bgrl Lats1 Pabpc1 Cttnbp2nl Ppat
Eefsec Daam1 Uxs1 Hecw2 Trim2 Ranbp2 Ctnna3 Stag2 Phlpp1 Asxl2 Glce Suco Myo1c Actc1 Emc4 Clcn5 Hpd Cog3 Ppp1r2 Slit2 Atxn7l3b Ssbp2 Mapda Ap3b1 Rffl
Bmpr2 Rasef Grsf1 App Opcml Igf2r Nhlh2 Zfp507 Gabpa Hdhd2 Slc15a5 Zdhhc8 Rhot1 Agap1 Hdac7 Zfp281 Strbp Ubr2 Ndfip1 Tfap2b Errfi1 Slc38a1 Gabpb1 Fbxl20 Tgfbr1
Mtf2 Fbxo38 Csnk1g2 Lyset Ube2f Emx2 Usp3 Zfand5 Ulk2 Wnk3 Pspc1 Lrrc57 Spats2l Evi5 Orc4 Magi2 Spryd7 Slc35e2 Cnnm2 Taf12 Tmem43 Atp8b1 Lpin1 Rcc2 Ppm1a
Etnk1

Predicted targets whose best site is 7mer-m8 (440):
2410004B18Rik, 2900026A02Rik, 9530068E07Rik, A830018L16Rik, Abca1, Abce1, Abhd18, Abhd4, Abtb3, Acbd5, Acot13, Actr10, Adam12, Adam15, Adam19, Adcyap1r1, Adipor1, Ado, Afg2a, Agpat4, Agtr2, Ahr, Akap9, Aldh1a1, Amfr,
Amot, Ankhd1, Ankrd13a, Ankrd28, Arfip2, Arhgap36, Arhgap6, Arhgef4, Arhgef9, Armcx6, Atf2, Atp6ap1, Atxn1l, Azin1, BC004004, Birc2, Birc6, Bltp3b, Bmi1, Bmpr1a, Bnc2, Bri3bp, Brinp3, Cacna2d4, Cacng4,
Camk2a, Cbfa2t2, Ccdc107, Ccdc24, Ccdc88c, Cd46, Cdc37l1, Cdip1, Cdk13, Cdk17, Cdk6, Cdkl4, Cecr2, Cep43, Cfap36, Chrm4, Chst7, Chtf8, Cit, Clk2, Clta, Cltc, Cntn3, Col10a1, Cops2,
Cpeb3, Cpsf7, Crebrf, Crispld1, Crispld2, Csnk1a1, Cul3, Cyfip2, Cyth3, Dcaf12l2, Dcdc2a, Dcp2, Ddx17, Ddx19a, Ddx19b, Dhx40, Diaph1, Dio2, Dip2c, Dlc1, Dlg2, Dmrt1, Dmrta2, Dnajc3, Dnal1,
Dnmt3a, Dock4, Dolpp1, Dpp4, Dpysl5, Drp2, Edc3, Ednrb, Efna3, Efr3a, Eif6, Elavl4, Enah, Eomes, Epha6, Ephb2, Eps15, Eps8l1, Erc1, Erlin1, Ermp1, Esrrg, Ets1, Fam168b, Fam76b,
Fbxo34, Fgfr1op2, Fhl1, Foxf2, Foxo1, Foxo3, Fyn, Gabra1, Gatad2b, Gatm, Gca, Gfod1, Gfpt2, Gm20721, Gm21992, Gm9938, Gmeb1, Gnao1, Gnb4, Gpam, Gpd1l, Gpm6a, Gpm6b, Gpr137c, Gpr27,
Gprasp2, Grb10, Gria3, Grik3, Gskip, Gtf2h1, Herpud1, Hexim1, Hhip, Hmgn3, Hnrnpa3, Hnrnpd, Hnrnph3, Hnrnpr, Hnrnpu, Hspa13, Htr7, Id2, Id4, Ier5, Iglon5, Igsf10, Igsf3, Ints6l, Ipcef1,
Itgb3, Kcna2, Kcnb2, Kcnh7, Kcnk10, Kctd16, Kdm7a, Klhl24, Klhl42, Kmt2a, Kpna1, Kpna4, Kras, Ky, Lclat1, Lemd3, Lgalsl, Lgi2, Lhx6, Lifr, Lingo2, Lmln, Loxl4, Lpgat1, Lrch3,
Luc7l3, Lzic, Macroh2a2, Map1b, Mapre2, Mapre3, Mat2a, Mau2, Mboat2, Mdga2, Med12l, Mfap1a, Mfap1b, Mfap2, Mgat2, Mideas, Minar1, Morc2a, Morc4, Mospd2, Mphosph9, Mpp3, Mrfap1, Msi2, Mtdh,
Mtmr9, Mtpn, Myl6, N4bp2l1, Ncf2, Ncor2, Ndn, Nedd9, Nfatc3, Nfe2l1, Nfia, Nfib, Nkain2, Nkapd1, Nlk, Notch2, Npas3, Nr1d2, Nrxn1, Nsd1, Nudt11, Onecut1, Onecut2, Or51e2, Otud1,
P2ry4, Pak3, Papln, Patl1, Pcdh7, Pcsk9, Pdap1, Pdcd4, Pde3a, Pde7a, Pdgfrb, Pgap1, Phc2, Phlpp2, Picalm, Pik3r1, Pik3r3, Pim2, Plcb1, Plekha3, Plekha5, Plekha8, Plin2, Plpp3, Polg,
Ppip5k2, Ppm1e, Ppp1r1b, Ppp1r3b, Ppp2r5c, Ppp3cb, Prkaa2, Prkaca, Prpf38b, Prr14l, Prrg3, Ptbp3, Ptprd, Ptx3, Pum2, Pura, Pus7, Rab4a, Rab6a, Rab6b, Rad54l2, Rai2, Ralgapb, Rap1a, Rap2a,
Rarb, Rbm4, Rbms3, Rc3h2, Rcan2, Rccd1, Rcor1, Rcor3, Rest, Rev3l, Rfx3, Rgs9bp, Rhoq, Rimkla, Rimoc1, Rims1, Ripor2, Rlf, Rnd3, Rnf10, Rnf38, Rngtt, Rora, Rps6kb1, Rsbn1,
Rtn3, Rtn4rl1, Sall1, Samd4, Scn4b, Sec22b, Sephs1, Septin11, Septin12, Sh3kbp1, Shisa2, Slc17a8, Slc1a1, Slc2a13, Slco5a1, Slitrk3, Smad7, Smim13, Snx24, Sod3, Sos2, Sox11, Sox6, Sp4, Spock1,
Sppl3, Spry1, Srsf3, Srsf5, St13, St3gal6, Stard8, Strn, Syncrip, Syt2, Taf5, Tanc2, Tardbp, Tbl2, Tcerg1, Tcf4, Tead1, Tecpr2, Tfeb, Tgoln1, Thbs1, Thsd4, Tial1, Tlcd3b, Tlk2,
Tlr4, Tmbim6, Tmem164, Tmem178b, Tmem182, Tmem245, Tmem258, Tnfaip3, Tnfsf15, Tnks, Tnpo1, Tpd52, Tpm3-rs7, Tra2b, Trib2, Trim24, Trim63, Ttbk2, Ttc28, Ttc9, Ttyh3, Tub, Tuba4a, Tysnd1, Ubald2,
Ube2e3, Ube2g1, Ube2h, Ube2k, Ube3c, Ubfd1, Ubr1, Ubtd2, Unkl, Usf3, Usp36, Vangl1, Vcl, Vezf1, Vps26b, Wfikkn2, Wipf2, Xbp1, Xkr4, Yars1, Yod1, Ywhag, Zbtb10, Zbtb46, Zc3h12b,
Zc3h14, Zdhhc21, Zdhhc23, Zfp148, Zfp366, Zfp618, Zfp655, Zfp800, Zfp827, Zic2, Zic5, Znrf2, Zranb2, Zswim5, Zswim6

Predicted targets whose best site is 8mer (201):
1110002E22Rik Abca12 Adam22 Adpgk Aff2 Ago3 Ahsa2 Alg9 Amer1 Amph Angpt2 Ankfn1 Ankrd40 Apcdd1 Appbp2 Arf2 Arhgap12 Arhgef6 Arl5a Arl5b Armc10 Armc8 Asxl3 B3gnt9 B4galt2
Barhl1 Brwd3 Calml4 Canx Caprin1 Catspere2 Cbln2 Ccdc92b Ccp110 Cd28 Cd38 Cd93 Cdc14a Cdc14b Chka Chsy3 Clec14a Cntn1 Col24a1 Creb1 Csmd3 Csrp2 Ctnnbip1 Ctnnd2 Cyp7a1
D5Ertd579e Dcun1d5 Dele1 Dgke Dicer1 Dmd Dmrt2 Drd1 Dsn1 Dspp Dyrk1a E2f2 Efnb2 Eif2d Esrp2 Evx2 Fcamr Fem1c Fgf1 Fign Fignl2 Fkbp1a Fnbp4 Foxa2 Foxk1
Frmd6 Fubp1 Fundc1 Fyttd1 Gfra1 Glra2 Grin2b H13 Has3 Hecw1 Hs2st1 Hs6st3 Idh2 Inpp5d Ivns1abp Jazf1 Kcns2 Kdm5b Klf8 Klhl34 Kmt2d Krr1 Lif Lrp6 Mapk1
Mblac2 Mdfic Meis1 Mettl16 Mlec Mpv17l Mrps26 Myo5b Nars2 Ncapg Nfat5 Nfkbib Nkrf Nol4l Nrcam Ntng1 Ocln Opn3 Oser1 Oxr1 Pard6g Pcdha10 Pdpk1 Pdzd8 Phaf1
Plag1 Plekhb2 Plppr4 Ppargc1a Ppp1r15b Ppp2r3a Ppp2r5d Ppp4r2 Prrc2c Ptprf Rab33b Rab9b Rapgef2 Rbms1 Rbpms2 Rc3h1 Rgs4 Ripor1 Rsf1 Runx1t1 Sass6 Satb1 Scrn3 Sema3c Sft2d3
Siah2 Slc12a5 Slc16a7 Slc25a32 Slc25a36 Slc26a2 Slc39a5 Slc39a9 Snx18 Sox13 Sox17 Sp2 Srp19 Srpra Styx Styx-ps Sugt1 Sumf1 Syne3 Syt14 Taf3 Tasp1 Tax1bp1 Tbl1x Tceal3
Tceal5 Tceal6 Tet1 Tet3 Tfdp2 Tmem178 Tmem248 Tmx4 Tnrc6c Tomm70a Tram1 Trpc5 Uba6 Ubqln2 Usp34 Wtap Xpo1 Ythdf3 Zbtb20 Zbtb41 Zcchc14 Zfp24 Zfp513 Zfp697 Zfp706
Zfyve16

microRNA family: miR-330-3p.2
